# Qb-snares (QB-SNARE)

Organism: Drosophila melanogaster
Source: FlyBase gene groups

Members (5):
Gos28, Membrin, Sec20, Vti1a, Vti1b

Identifier: FBgg0000066
Parent terms: subgroup of Q-snares (Q-SNARE)
